interleukin-23 binding
Rattus norvegicus, Gene Ontology annotations

Binding to interleukin-23.

Identifier: GO:0042019
Synonyms: IL-23 binding
Parent terms: is a cytokine binding
Aspect: molecular function
Evidence codes: IBA biological aspect of ancestor; ISO sequence orthology

Genes annotated directly (2):
- Il12rb1 (interleukin 12 receptor subunit beta 1): contributes to, ISO
- Il23r (interleukin 23 receptor): contributes to, IBA; ISO
